Organism: Macaca mulatta
Source: Gene Ontology annotations
Aspect: biological process
Evidence codes: IBA biological aspect of ancestor

Genes annotated directly (1):
- DDX11 (DEAD/H-box helicase 11): involved in, IBA

Further genes annotated to more specific terms (3):
- NAA50 (N-alpha-acetyltransferase 50, NatE catalytic subunit)
- NIPBL (NIPBL cohesin loading factor)
- STAG3 (STAG3 cohesin complex component)

GO term: establishment of sister chromatid cohesion
The process in which the sister chromatids of a replicated chromosome become associated with each other during S phase.
Identifier: GO:0034085
Parent terms: is a cell cycle process; part of sister chromatid cohesion
Child terms with annotated genes: establishment of mitotic sister chromatid cohesion (2); establishment of meiotic sister chromatid cohesion (1)
